Gene list: PMC2490815__F3
Species: Homo sapiens
Database: Harmonizome dataset PFOCR Pathway Figure Associations 2024
Description: Regulation of NFKB pathway by PPAR agonists in CNS diseases (Pathway Figure Optical Character Recognition, )
Study: PMC2490815
Link: https://pfocr.wikipathways.org/figures/PMC2490815__F3.html
Set type: pathway
Association: protein-pathway associations extracted from figures in published literature
Measurement: association by literature curation

Genes (7):
- CD14 (CD14 molecule)
- CD40 (CD40 molecule)
- LBP (lipopolysaccharide binding protein)
- MYD88 (MYD88 innate immune signal transduction adaptor)
- TLR4 (toll like receptor 4)
- TLR9 (toll like receptor 9)
- TRAF6 (TNF receptor associated factor 6)
